GO term: L-alpha-amino acid transmembrane transport
Species: Nakaseomyces glabratus CBS 138
Database: Gene Ontology annotations
Description: The directed movement of L-alpha-amino acid across a membrane by means of some agent such as a transporter or a pore.
Identifier: GO:1902475
Parent terms: is a amino acid transmembrane transport; is a L-amino acid transport; is a carboxylic acid transmembrane transport
Child terms with annotated genes: L-glutamate transmembrane transport (1); L-histidine transmembrane transport (2); L-tyrosine transmembrane import into vacuole (1); L-serine transmembrane import into vacuole (1); L-lysine transmembrane transport (2); L-arginine transmembrane transport (3)
Aspect: biological process
Evidence codes: IEA electronic annotation

Genes annotated directly (1):
- AUT4: acts upstream of or within, IEA

Further genes annotated to more specific terms (3):
- CAGL0G03619g
- CAN1
- CAGL0E06468g
